Organism: Homo sapiens
Source: Harmonizome dataset DISEASES Experimental Gene-Disease Association Evidence Scores
Set type: disease
Association: gene-disease associations by integrating evidence from experimental studies
Measurement: genetic association by data aggregation from genome-wide association and other genetic association studies

Genes (80):
HLA-C, MICA, MICB, POU5F1, PARD3B, C6orf15, HLA-J, RYR3, SASH1, HCRTR2, USP26, POLR1H, GRM5, TSRM, NBEA, UGT1A3, DGKI, PRMT6, BICRA, GRM8, EPHA5, CYP7B1, WDR59, MCM8, PRKAB2,
SNHG32, H3C10, ADAM18, KCNMB3P1, MAST4, WDR27, RFPL1, DRGX, EYS, NEDD9, TNXB, AOAH, HLA-B, RXRG, PABPC1, EVI5L, STT3B, CMTM8, DYRK1A, MUC21, CCR5, GABRG1, GPC5, MAD2L1, ZFP90,
HSP90AA4P, NAV2, DNAJC5B, ST8SIA3, ZDHHC19, HMGXB3, GLRX3, TGFBRAP1, PSORS1C1, SLCO5A1, FAM174B, ANXA1, TMEM182, BUD13, IL32, ZNF385D, GPR156, PC, NRG3, GRIN2A, TBC1D32, PPP3CC, SORBS3, DAB1, RPS6KA2,
RUNX1, GALNT14, CCRL2, C1orf174, PRKG2

Gene list: human immunodeficiency virus infectious disease
A viral infectious disease that results_in destruction of immune system, leading to life-threatening opportunistic infections and cancers, has_material_basis_in Human immunodeficiency virus 1 or has_material_basis_in Human immunodeficiency virus 2, which are transmitted_by sexual contact, transmitted_by transfer of blood, semen, vaginal fluid, pre-ejaculate, or breast milk, transmitted_by congenital method, and transmitted_by contaminated needles. The virus infects helper T cells (CD4+ T cells) which are directly or indirectly destroyed, macrophages, and dendritic cells. The infection has_symptom diarrhea, has_symptom fatigue, has_symptom fever, has_symptom vaginal yeast infection, has_symptom headache, has_symptom mouth sores, has_symptom muscle aches, has_symptom sore throat, and has_symptom swollen lymph glands. (Human Disease Ontology, DOID_526)
